TG(20:0/20:4(8Z,11Z,14Z,17Z)/20:4(5Z,8Z,11Z,14Z))
Homo sapiens, Harmonizome dataset HMDB Metabolites of Enzymes

Link: http://www.hmdb.ca/metabolites/HMDB46142
Set type: metabolite
Association: protein-metabolite associations by manual literature curation
Measurement: association by literature curation

Genes (34):
- APOA1 (apolipoprotein A1)
- APOA4 (apolipoprotein A4)
- APOA5 (apolipoprotein A5)
- APOB (apolipoprotein B)
- APOC3 (apolipoprotein C3)
- APOE (apolipoprotein E)
- CD36 (CD36 molecule (CD36 blood group))
- CEL (carboxyl ester lipase)
- CES1 (carboxylesterase 1)
- CETP (cholesteryl ester transfer protein)
- CPT1A (carnitine palmitoyltransferase 1A)
- CPT1B (carnitine palmitoyltransferase 1B)
- CPT2 (carnitine palmitoyltransferase 2)
- DGAT1 (diacylglycerol O-acyltransferase 1)
- DGAT2 (diacylglycerol O-acyltransferase 2)
- LIPA (lipase A, lysosomal acid type)
- LIPC (lipase C, hepatic type)
- LIPE (lipase E, hormone sensitive type)
- LIPF (lipase F, gastric type)
- LIPG (lipase G, endothelial type)
- LPL (lipoprotein lipase)
- MGLL (monoglyceride lipase)
- MOGAT1 (monoacylglycerol O-acyltransferase 1)
- MOGAT2 (monoacylglycerol O-acyltransferase 2)
- MOGAT3 (monoacylglycerol O-acyltransferase 3)
- MTTP (microsomal triglyceride transfer protein)
- P4HB (prolyl 4-hydroxylase subunit beta)
- PLB1 (phospholipase B1)
- PNLIP (pancreatic lipase)
- PNLIPRP1 (pancreatic lipase related protein 1)
- PNLIPRP2 (pancreatic lipase related protein 2 (gene/pseudogene))
- PNPLA3 (patatin like domain 3, 1-acylglycerol-3-phosphate O-acyltransferase)
- PNPLA4 (patatin like domain 4, phospholipase and triacylglycerol lipase)
- SLC27A1 (solute carrier family 27 member 1)
